# outer plexiform zone in extrastriate cortex

Organism: Homo sapiens
Source: Harmonizome dataset Allen Brain Atlas Prenatal Human Brain Tissue Gene Expression Profiles
Set type: tissue
Association: gene-tissue associations by differential expression of gene across tissues
Measurement: gene expression by microarray

High expression (1641):
KIR2DL4 TPO GOLPH3 CACFD1 USHBP1 NPCDR1 LOC283588 RIOX1 EIF3H NUTM2F GRK2 FOXI1 SMC1A OR10R2 ALX4 SMU1 YTHDF1 AFAP1L1 LARP1BP1 AMMECR1L PVRIG GP6 RRS1 UNKL F2RL3
C9orf85 TNF TNFRSF8 COL20A1 FBL KLHL6 ZNF580 RPL3L PORCN FLRT1 WHRN FGF8 COBL GNRH2 MAS1 PCDHGB4 YBEY DPEP2 ELK4 SUPV3L1 RPS26P11 FOXF1 OR13F1 EVI5L TMEM185A
PPIL2 OR5D14 RPL23A RPL36 NOP14 LSM14B LY6G6E ZNF213 MIXL1 PROKR1 RIMKLA HSPA12B BCORL1 FMNL3 LCMT2 MAP1LC3C BTF3 RTN4RL1 RASIP1 KRTAP13-1 ZNF646 CTAGE15 PTPRCAP RPS27A AAK1
TNRC18 ARHGAP39 VWA5B2 TBX1 KRTAP3-1 ZNF526 TNFRSF18 ADORA3 TTC28 RGL1 SLC6A12 OR1L3 EIF3K LINC01551 KIR2DS4 DIP2B DCAF8L1 RPL13AP5 PCSK4 ECM1 MCUR1 LOC441528 TOP1MT IL21R GPR4
DOK3 ZNF713 ZNF398 ZNF652 TSR1 ARIH2 GIMAP1 VHRT ZNF462 DTX1 RPS13 EFNA2 CD19 BLK CBLL1 RAB40AL LY6G6C RCSD1 SLTM SENP5 NLRP1 UTP11 IRS2 ELAPOR1 MAU2
RTRAF RPS19 OR2T34 RPL18AP3 CCDC163 UBA52 CAMKK1 LY6E CLDN2 ZNF598 RPS5 PCDHB12 RPL13AP6 TENM4 CASP10 RPS12 RPL37 SNHG29 PRR14 RPL35 TAS2R9 CILP2 ZKSCAN5 CCL17 LOC100130815
ADGRF4 SLC22A23 NCOR2 NXF3 SRC KRTAP4-11 ACOX3 APOC4 TGIF2LX LOC648771 ANP32A RAB20 ZSCAN26 C11orf86 STING1 CIPC LOC284926 AMBRA1 ZC3H12A TENT5B TAF1C BAHCC1 BEGAIN STK10 PRECSIT
KRT83 HSPC081 MORC2 ZNF707 RPL37A TGFBR1 HOXB7 ANKRD2 LOC100190986 PXMP4 GPR15 YTHDF2 DDT SLC6A18 LAS1L ST6GALNAC1 CCM2L PTPRC LOC440173 GUCA2B NOS1AP STRA6 LINC00632 LRRC31 RPL14
DCLK3 ERVW-1 LINC00442 KCNB2 INPP5D OR4X2 CCR5 LOC643441 LIF OR10C1 FOXQ1 ZNF782 MAMDC4 RPL26 METAP1 RPL12 NAIF1 ABI3 GAL3ST4 LCNL1 TDRG1 RPL27A SEMG1 GZMH JPH2
ZNF414 R3HDM4 RNF182 IL19 PALM3 RPL7A MMP13 FAAP100 YTHDC1 PROSER1 TMC8 MPL ADCK1 CLCF1 MAGEA1 SMARCAL1 MYBBP1A FAM78A RPL10A MAB21L4 TSPY1 SSX5 CCDC78 SRPK3 ZNF311
OR8U9 TEX13B MCHR2 AKR1D1 LOC100130987 FOXD3 CNTN2 ITPRID1 G6PD ZFP30 RPS15 MYOZ3 ADRA1A RPL19 SLC22A7 RPL22 ZFR2 HRH3 NDUFB4 LOC730183 ZSWIM4 PRAF2 MYLK2 OPTC MAL
ERG OR10K1 XPNPEP2 SPATA31H1 REG4 LOC100289350 PRDM15 CORO7 ANP32AP1 HIPK2 GABRR3 WAS GPATCH4 DOCK2 CABS1 ADCY1 GZMM OR5K3 SLFN14 GPRC5C CSPG4 CELSR3 FOXC2 CNNM1 PGC
ASB10 OR6Q1 AARS2 EDF1 PAQR6 HIF1AN ZBED11 HNF4A DEFB114 SLC22A11 APLN USP42 FAM193A RPL13A LSP1 NDST1 C20orf141 BCL6B AGRP OR4D5 ASAP2 RPL18 TRIM35 MGC27345 LOC100132304
FAM180A ICA1L TGM5 HDAC8 VPS37C ATP8B1 CCNY CUX2 TCOF1 VSIG2 SRARP TINAGL1 KHDC3L ANKRD53 DCP1A KIF26A OSBPL5 FLJ34521 RPS28 RPL28 C20orf202 NACA2 ADAMTS17 GGA2 RALGAPB
LBX2-AS1 CACNG5 LRCH3 RPL10L APBA3 LOC401242 KRTAP4-3 GATAD2A CDH26 RPS14 RPL29 VCX3A C1orf162 CCDC185 AK9 LOC100287430 SNAI1 PBOV1 PRELID3A GDPD3 AFP ANP32CP MIA2 OR6K2 MAFA
BEST4 SLC29A2 DENND3 TRIM3 SPATA16 ZNF687 SLC17A7 JAK3 SNTG2 LGALS9C ARHGAP27P1 GJA5 TREML1 UBE3B CORO2B MTHFD2L LOXHD1 ADAM33 SERPINA11 SLC52A3 LOC100272217 LAIR1 RPL29P2 ARHGEF5 OR6C2
RPS29 GAL3ST2 APOA4 SNX30 SNAPC4 MYO19 KLHDC7B MAP3K11 KASH5 LCN8 SFXN3 P2RY6 CSH2 DCDC2B APOL2 OR14A16 PRKACA FAM221B C19orf67 REL ALPK3 OR7C2 SEMA3B FOXG1 CELSR2
CLEC2A PPP1R16B H1-9P CR1 ZNF788P SLC26A1 LGALS9 GIGYF2 PPP1R10 LINC01002 PRAMEF7 ZNF768 OAS1 EDN2 TLX1NB GAFA1 GNA15 DLGAP3 CASZ1 CA1 FAM110D NCF4 STGC3 SHANK2 AHDC1
FCRL5 DROSHA RAB12 LTC4S GPT GPRASP3 SRRM5 IPO13 EQTN SLC5A5 SLC26A10P UNC5A ITIH4 ABRA ACY3 FLACC1 GPR84 CTBP2 PAGE1 DGAT1 HDAC7 NOX1 RPS8 GMFG MOGAT2
CIB3 SNORD81 BHLHA15 ZSWIM5 PPP2R3A PRSS22 CHAF1A SPMIP8 C5AR1 PDCL2 MAPK7 SEC63 LYG1 MAP4 HAND1 SF3A1 L3MBTL2 HMGB4 SMIM1 AMOTL1 P2RY13 PLEKHG2 ARHGAP45 ARID5A PCAT4
DLGAP2 GRK7 KLF2 FBXO33 PRSS21 LINC02873 PTH2 LRRC30 PDCD11 FOXS1 LOC90784 FAM107B HLA-F-AS1 ERP27 ARRB1 LAT2 LIN28A ZKSCAN7 BPIFA3 LAPTM5 NMRK1 ECD GPRC5A LINC01260 MIRLET7BHG
AGER ZACN CX3CR1 ZNF135 FAM76B BFSP2 RPL23 LINC00052 EBI3 SLC22A12 KRT16P2 PCDHB19P PPDPF HHLA1 SSX9P MMRN2 PLCD3 RPS25 ZNF683 CYP4F2 PRSS57 LHFPL7 SNRPD2 ACKR5 NLGN3
KMT2E CCDC183 OR2A4 RORC LTA TRIM62 SMG6 MEGF8 NRROS GAA LDHB TMEM219 MS4A1 KIF1A SLC30A2 BUD23 KLF10 ZFAS1 SNCB ITGB2 TMEM213 COL26A1 TEX44 LGR5 ADGB
TRIM63 C20orf144 ADRA2A PDCD1 ALDH2 MMP11 PTRHD1 HNRNPL ACCSL COPG1 KCNK2 ZMIZ1 INHBA OR6N1 LOC729173 PTCRA TTLL13 LMOD2 FLJ12825 P2RY12 C11orf21 PSMC3IP SCNN1G CALML4 RPS4X
MRGPRE PHETA1 MUC2 OR51T1 MYOZ2 KRTAP4-12 CTSG USP12 OR6C76 NOBOX IL3RA ARMC7 SUFU GLTPD2 LCP2 SAMD10 FTSJ3 KCNQ2 TMEM154 SORL1 UGT2A1 GAB2 OR1J4 SPRY3 ALDH3B1
MSMB SCYL2 SEBOX RPS17 SUPT6H ADGRF5P2 CDH5 NDUFB10 NGF GIP RPL6 GHITM CCR9 RASAL3 RAI1 HECTD3 SKOR1 CYP2J2 MYMK C1QB RTN4RL2 HRC SOX18 LSR TXLNGY
ZNF33A TAT PIK3C2B ACAD10 ARHGAP11A RPL21 TCP11L1 FFAR3 TBX10 FLI1 PCDHGC5 TMEM201 ADA RGSL1 SLC4A5 GPR17 AFG2B VWF SNX12 LRRC55 CARD14 PRDM9 NACA4P USB1 MGC16025
ATP8B4 ZNF205 FLJ36848 SCGB2A2 SOX7 VPREB3 ZSWIM8 KCNA2 CES3 SNRPF SFSWAP KRTAP2-1 HOXD8 PRR21 LINC00608 RPL38 SYT2 CLPSL1 GHRL SULT1C3 ADAMTS5 KLK4 CLEC10A KRTAP19-2 ZBTB2
SLC16A5 PRDM10-DT OR52K2 SLCO2B1 CAVIN3 RPGRIP1 PCDHB2 POLR3A NFKBID GALNT6 RIPK3 UXT PGAP3 CELA1 ALG1L1P TMEM40 ANKRD33 SIM2 LCN6 CATSPERZ PLLP DND1 ADAMTS10 C3 OR52B6
GTSF1 TET3 SLC6A6 NOPCHAP1 PCDHGA5 KIAA1614 ABL1 ZNF454 GPSM1 NKAIN1 LPAR5 MYO1G KLK3 SARM1 RPL13 RFFL FLJ38379 NKX2-5 SPDYC PIWIL2 CYP2B6 TMEM31 GPHB5 GOLGA6L9 RNF214
COL9A3 THBS1 TAF15 VPS18 PKP1 CLEC3B TNFSF10 RXFP4 NUCLEOLIN NTMT2 PRDM1 SLAIN2 SCLT1 SLC36A3 PTGIS CD300E TSR2 CNKSR2 MRPL30 APLNR LALBA NLRP4 TCF23 TBCEL R3HDM2
TGM2 SH2D7 SECISBP2 FBXO24 VSIG1 RASGRP3 DENND1C OR5A2 BPIFB2 SELPLG DUSP29 TAAR2 CABP4 TBC1D20 NPFFR1 LILRB4 KRTAP4-5 PRR22 PRR12 ANP32B TRIM41 FOXL2 SLC1A7 CICP26 ASTE1
CCL22 SSR4 ADRA2C LRG1 PFKFB3 LOC100131294 SLC2A1 ATP6V0A4 PLXNA2 SH2D3A RPL3 RLN3 GCNT1 PLD4 NTN3 DMRTC1 DKFZP434F142 TRMT44 GDF2 LILRA6 ABCA2 ATP7B C12orf57 OMP CUTA
COG5 G6PC3 EPHA3 TBX2 HAPLN3 TRIM44 DAZ1 SCFD2 UTS2R KRTAP5-8 LOC440292 KRTAP6-2 MYCT1 RAI2 HIRIP3 WDFY4 STARD8 ANO9 CRX PCDHB16 CBFA2T2 ANGEL2 PHACTR4 CHRNE KRTAP5-1
RPTOR KRTAP4-1 S100Z RBM47 TPT1 MN1 RPS23 CHRNB2 MLLT3 SCP2D1-AS1 CDKN2A IK TRMT6 CMKLR1 PIAS2 ADAMTS20 FOXE1 MYH7B NDUFC2 ACSS2 KBTBD2 CDK20 SCRT1 ROBO4 SLC2A7
GAK TGS1 GDF11 TATDN2 RPL17P50 SLC17A4 HMGCS2 RPL11 RPL36AL HCN3 TFRC KRTAP4-8 ETHE1 ITGAL LINC00942 USP31 TRIM46 GAB4 SCP2D1 ABCG2 PIGW NUTM2E PANX2 SPATA2L RANBP9
ADAP2 POTEJ RNF187 DCAKD FOXN3 LSM12 SLC45A4 PREX1 KLK1 SLC24A1 CCDC134 APBB1IP PCK1 PDE4C IBA57 SLC38A9 ZNF235 CLDN16 RNF150 HOXB5 LINC00239 WNT8B MS4A12 LOC100130093 GIMAP5
IFNLR1 LBH PRB3 VANGL2 STX2 RPL7 CTBP1 LGALS12 SPATA12 DHRS9 SLC23A3 FAM120C OR7D4 RASA3 TBKBP1 ALS2CL AADAC ANK1 HSF1 LINC00470 SIX6 ESYT2 MMP28 NFKBIB GMNC
HOXC5 AGXT RIN3 MYL6B LY86 YLPM1 ELOB URB1 ADORA2A LOC157562 KIAA0513 ARHGAP21 CIROZ DSCAM CCDC28B PLEKHG6 ZNF785 GNGT1 TAF3 TCAP BLNK ZNF417 OR10G3 SEMA4A RPL21P44
GIMAP4 GLB1 CAPN5 SART1 PLK3 SUPT5H UPF3B CLCN1 ALDH16A1 CHAD SLC6A10P FOXI3 RPSA SPPL2C GJB6 MAG SSU72L6 KRTAP12-4 ZNF467 MIEF2 UTF1 FAM8A1 PRSS12 SPANXD FAM228A
GRPR TBXA2R DHDDS CYTH4 EIF5 OTUD7A RPL26L1 FOXN2 COLEC11 DRAXIN ANP32BP1 MCM3AP-AS1 AIF1 CBFA2T3 RTP5 TMT1B RAB13 PAK4 C22orf46P DCHS1 PUS3 OR8D1 NBPF15 KIR3DL1 TAPBPL
DIPK2B ENTPD1 FLJ22184 RPL32 BICDL1 TAGAP TUBB2B TEPSIN RSBN1L RBM25 MLXIP FKBP15 PLA2G2D DCLRE1C OASL USP3 IDO1 MYADM OR6B3 IRGM CSNK2A1 VRK2 VASH1 SLC22A25 DCAF7
C1orf35 PTF1A CDK11B TOMM7 KANSL1 PNN BCAS1 FAU SLC43A2 LUC7L2 ANKRD11 GJA3 SNHG5 HOXB-AS3 C20orf181 KDM4B PODXL PRICKLE3 C5orf46 RPL23AP53 ZNF48 CCR2 ZG16B PTCD1 FLJ43681
VSIG4 TMPRSS11F ZNF449 LOC642131 DEFB123 APOL6 ODAM CRYBB1 BCL9 RPL35A TARP CSTL1 EFCAB13 HBBP1 CCNQ RFPL3S YIPF2 IFFO1 SLC12A8 EOLA1-DT ALG2 PTAFR PRPF4 FCAMR SLC6A17
MUC16 FAM201B EIF3M HAGLR LAMB1 ARHGAP11B SPATA31E1 SELP TYROBP MBD6 ZSCAN20 H1-7 ELF4 KIF1C LINC00315 TLNRD1 MARF1 RPL34 WT1-AS KISS1R P2RX2 KRTAP4-2 OR2T27 ITIH6 NOP58
BNC1 INSYN2B TMEM214 DLL4 KCNH2 CH25H ZNF593 PYY RAB17 SEPTIN12 IFNL2 SIGLEC7 GPC2 FCGBP LLPH C2CD4B CFP ZNF296 OR4C16 TMC3 ST3GAL6 ZBTB3 PDCL3P4 ATG12 HM13
RPL31 SYNCRIP RPL23AP32 GRID2IP ZNF775 HIGD1B FOXD2-AS1 ZFP3 TRA2A MAGEA5P PTCH2 AMH SLX4 CD300LB BLOC1S3 CLPB ADAMTS7P3 ALOX15 GCNA MGC34800 HCST AMHR2 COL11A2 TBC1D29P GPR179
SNRPB2 PSG9 NLRP3 TIPE2 SLC38A5 GBP4 ATP5MJ PCNX2 MRGPRG-AS1 TMSB10 PIK3AP1 CD300C ETV7 PPP1R3C NEURL4 RPL17 RPS10 CDC42SE1 CDH4 TCIRG1 CD33 FBRS ZNF16 RBP2 ATXN2
MR1 UNC79 TFEB KDM4A IL24 MOGAT3 TP53TG3 SPATA32 MYADML IPO5P1 GRIK5 GRIN2D VSIR MRPL48 SH3PXD2A GAPDH PLA2G4E CRYGD POM121C REXO1L1P LINC00687 CSH1 MMP10 DICER1 ATXN7L2
ZNF3 PPP1R21 MASP2 IL18BP RSPO1 GCC1 SIRPG SLC39A8 KIRREL1 PCDHB8 SYT8 NFX1 EDN1 RABGAP1L EIF4E1B CIMAP1D DND1P1 RHBDF2 KIF16B SPDYE2 ICAM2 RXFP3 SORBS2 TFEC ZNF468
LOC286359 TNFSF13B PROP1 KRTAP21-2 KRTAP10-3 CD248 NALF2 GPR107 NUDT16 ZNF433 AHSG FGR PRKAR2A ZKSCAN1 PRKCH CWC25 NOXRED1 PPRC1 LBP HNRNPA3P1 DISP2 PCSK9 PPP4R1L KRTAP9-2 TAS2R14
FNBP1 FXYD5 CEBPE MEGF6 FAM124B IRF7 TUBGCP3 RFPL4A TMEM63C SECISBP2L SLC35G5 ULK1 SPATA3 GLB1L2 ABCB1 MYOD1 SHB KRTAP23-1 LCN1 MS4A8 A4GALT NES UMPS LOC729603 RPS3A
CA5B LIM2 FLJ32154 TCF7L1 NHSL1 CDK18 TIMM9 BPTF CFAP46 OR4A15 UNC5D FAABTP MUC20 AGR2 GATA3 ZFP69B WDR43 NKX2-8 RPL13P5 SERPINF2 SPMAP1 CEP131 SH3BGRL2 ZNF268 NAGS
CNPY1 PHOX2A WFIKKN1 TGM7 ITIH1 SERPINE1 SIPA1 TIAM1 PHRF1 ZDHHC19 NUCB1 BIRC6 NDUFV3 CCN2 ZC4H2 KCNN4 ABCG8 PHOX2B STK35 RBM12 LINC00029 NR5A2 MLX KCTD19 ADCY10
OR51M1 USE1 ASGR2 HSF2 GBF1 RTL10 A2ML1 ADAM28 LINC00671 DLX4 ZNF440 PLEKHM3 OPN4 PTPN4 RPS11 NBPF3 RNASEK MCHR2-AS1 EFCAB3 TMPRSS9 SATB2 GAS2L2 LINC01144 HELB XRN1
DDX17 IFNL3 PWP2 VWA7 LOC390282 LOC401098 LOC100288798 BAX SLC7A5 PAQR7 CRYZL1 FOLR2 RPL36A PCDHGA3 FTL VIT PPP6R1 HCLS1 R3HDML TRABD LMNTD2 ZSCAN4 PILRA PJVK KRT35
DYNAP CEP164 ZNF703 CCN5 RBPJL TSSK1B CD53 BRD10 CCL14 CHD8 KCNA10 RPS24 OR13H1 MAP4K1 MBD5 BET1L ALDH3B2 LRTM2 TAPT1 HRCT1 ESRRA GATA5 KMT2A SMG1P1 RPS18
MICAL1 PHF21B UBN1 FTH1P20 ZNF862 GIPR DBX1 SLC39A14 OBSCN LCE1F EHD3 ZNF648 IRF8 ITGA5 MCM3AP VEZT JCHAIN HCAR1 OR10G9 CBARP OPHN1 C1orf115 TUBB1 AANAT CHMP3
A2M SLC25A29 CD93 NPY4R FRG2C FTH1 LOC399900 COL4A1 GRHL1 CD34 GNA13 ASNS SYDE1 PLA2G4D PFDN5 FKRP FBXO10 LENG9 POFUT1 GNLY UFC1 MNDA GRXCR2 CXorf65 KDR
SASH3 NUMBL SORBS3 REN LINC00482 GAS5 ACSL5 ZC3H4 RAB5B FAM13A-AS1 LST1 DYNC1LI2 ZNF341 HPSE ADGRF3 ADAMTSL4-AS1 LOC646513 MAPK1IP1L WWC2-AS2 SLC5A4 DLL1 RNASE2CP PPFIBP2 WAPL C10orf62
SH2D1A ADAT3 PAM16 GRIA1 SPANXA1 RGS21 OSBPL7 ELMOD2 MNT SYNGR1 CHMP4A GUCA2A TBX5 ZNF778 IKZF1 LIAT1 FBRSL1 NCKAP5L HOXD3 NRAP MUSK SAMD4A OFD1 LRRC32 OLFML3
SRF MAP3K8 GYS1 SETBP1 SLC22A5 GPX5 LOC643438 CSAG4 TRIM77 LCE5A NRG4 CHIA VTN KPNA1 OR10H5 DNAJB8 C3P1 AADACL3 ARHGEF18 ANP32D GID4 RBM10 CTNND1 ZNF833P SEC31B
EPHA2 TGIF2LY IRF2BP1 GLYR1 KRTAP10-2 RACK1 TMC6 PRDM2 MAP3K12 LINC00543 RAB40A PAIP2B EVI2A TRPV5 CEACAM21 SHPK HNRNPH3 DEFB132 SLC4A9 MEFV TLR4 AOAH KLK12 MLXIPL PHF20L1
DPP4 CLEC14A SOX15 ROCK2 TNFSF4 OR8B2 NLRC4 CACNA1B HPSE2 ALX1 ZNF608 CYP2A13 ITGB7 GOLGA6L5P TMEM198B APCDD1L GNE IL13RA1 AMIGO3 FLJ42393 VSTM5 HAVCR2 RAI14 RBM19 RETN
OLAH BRD1 ST7-OT3 ZG16 LOC344593 OPN1LW ZNF7 ARHGAP9 OLFML1 ETS1 USP30 PRG2 WWP2 OR2V2 TTC31 PKD1 SEH1L DNAJC4 SIGLEC14 PCDHB1 KISS1 LOC338667 TNFSF14 RHPN2P1 ZNF502
ZFP41 MT1F LOC100272216 XXYLT1 PECR VGLL2 SNRPD2P1 URB2 LINC00896 KCNE4 GRK4 LINC00479 CCDC120 CLLU1 TMEM63B LINC00907
